GO term: purine-rich negative regulatory element binding
Species: Bos taurus
Database: Gene Ontology annotations
Description: Binding to a 30-bp purine-rich negative regulatory element; the best characterized such element is found in the first intronic region of the rat cardiac alpha-myosin heavy chain gene, and contains two palindromic high-affinity Ets-binding sites (CTTCCCTGGAAG). The presence of this element restricts expression of the gene containing it to cardiac myocytes.
Identifier: GO:0032422
Parent terms: is a transcription cis-regulatory region binding
Aspect: molecular function
Evidence codes: IBA biological aspect of ancestor; IEA electronic annotation

Genes annotated directly (4):
- ELK3 (ETS transcription factor ELK3): enables, IEA
- PURA (purine rich element binding protein A): enables, IEA
- PURG (purine rich element binding protein G): enables, IEA
- PURB (purine rich element binding protein B): enables, IEA; IBA
